Relations of Homo sapiens UBAP2L in curated interaction databases, through Pathway Commons

UBAP2L interacts with ACAT1 (BioGRID) [PMID 22939629]; ACE2 (BioGRID) [PMID 36057605]; AGO1 (BioGRID) [PMID 29395067]; AGO2 (BioGRID) [PMID 29395067]; AGO3 (BioGRID) [PMID 29395067]; AIMP2 (BioGRID) [PMID 35546148]; ALG13 (BioGRID) [PMID 29395067]; ANKRD17 (BioGRID) [PMID 29395067]; ANLN (BioGRID) [PMID 26344197]; AR (BioGRID) [PMID 32814769]; ARHGEF10L (IntAct/BioGRID) [PMID 32203420]; ARHGEF15 (BioGRID) [PMID 32203420]; ARIH1 (BioGRID) [PMID 27565346]; ATF1 (BioGRID) [PMID 25192599]; ATXN1 (IntAct/BioGRID/HPRD) [PMID 16713569]; ATXN2 (BioGRID) [PMID 29395067]; ATXN2L (BioGRID) [PMID 29395067]; BAG3 (BioGRID) [PMID 23824909]; BAP1 (BioGRID) [PMID 35446349]; BCAR1 (IntAct) [PMID 28007913]; BCOR (IntAct/BioGRID) [PMID 27505670]; BICC1 (BioGRID) [PMID 29395067]; BIRC3 (BioGRID) [PMID 30948266]; BMI1 (IntAct/BioGRID) [PMID 24457600, 27647897, 34316702]; BRCA1 (BioGRID) [PMID 26831064].
UBAP2L interacts with BTF3 (BioGRID) [PMID 33644029]; BTRC (BioGRID) [PMID 36199071]; C14orf119 (BioGRID) [PMID 35271311]; C1QBP (IntAct/BioGRID) [PMID 28565870, 29395067]; C9orf78 (BioGRID) [PMID 35241646]; CAPRIN1 (BioGRID) [PMID 29395067]; CAPZB (BioGRID) [PMID 35271311]; CCNF (BioGRID) [PMID 33729478, 36114006]; CDV3 (BioGRID) [PMID 26344197]; CELF1 (BioGRID) [PMID 29395067]; CELF2 (BioGRID) [PMID 29395067]; CEP85 (BioGRID) [PMID 29395067]; CFTR (IntAct) [PMID 36012204]; CIT (BioGRID) [PMID 31586073]; CLEC16A (BioGRID) [PMID 36538041]; CNOT1 (BioGRID) [PMID 29395067]; CNOT10 (BioGRID) [PMID 29395067]; CNOT11 (BioGRID) [PMID 29395067]; CNOT2 (BioGRID) [PMID 29395067]; CNOT3 (BioGRID) [PMID 29395067]; CNOT4 (BioGRID) [PMID 29395067]; CNOT6L (BioGRID) [PMID 29395067]; CNOT9 (BioGRID) [PMID 29395067]; COPS5 (IntAct/BioGRID) [PMID 21145461]; CPEB1 (IntAct/BioGRID) [PMID 35140242].
UBAP2L interacts with CPEB4 (BioGRID) [PMID 29395067]; CPSF6 (BioGRID/HPRD) [PMID 16055720, 22939629, 35831314]; CPSF7 (BioGRID/HPRD) [PMID 16055720, 22939629]; CUL3 (IntAct/BioGRID) [PMID 21145461]; DAZAP1 (HPRD) [PMID 16055720]; DAZL (BioGRID) [PMID 29395067]; DDX1 (BioGRID) [PMID 29395067]; DDX6 (BioGRID) [PMID 29395067]; DICER1 (IntAct) [PMID 21858095]; DISC1 (IntAct/BioGRID) [PMID 29961565]; DLD (IntAct/BioGRID) [PMID 29128334]; DOCK3 (IntAct/BioGRID) [PMID 32203420]; EFTUD2 (BioGRID) [PMID 28515276]; EGFR (BioGRID) [PMID 28065597]; EGLN3 (BioGRID) [PMID 26972000]; EIF4E2 (BioGRID) [PMID 29395067]; EIF4ENIF1 (BioGRID) [PMID 29395067]; ELAVL1 (BioGRID) [PMID 19322201]; ESR1 (IntAct/BioGRID) [PMID 21182205]; ESRP2 (BioGRID) [PMID 29395067]; ETFBKMT (BioGRID) [PMID 23349634]; EWSR1 (BioGRID/HPRD) [PMID 16055720, 35831314]; EZH2 (BioGRID) [PMID 27634302]; FAM120A (BioGRID) [PMID 29395067]; FAM120C (BioGRID) [PMID 29395067].
UBAP2L interacts with FAM98A (BioGRID) [PMID 29395067]; FBL (BioGRID) [PMID 34079125]; FBP1 (BioGRID) [PMID 32041737]; FBRSL1 (BioGRID) [PMID 29395067]; FBXW11 (BioGRID) [PMID 25900982]; FBXW7 (BioGRID) [PMID 29346117]; FMR1 (IntAct/BioGRID) [PMID 26949739, 29395067, 32525608]; FN1 (BioGRID) [PMID 19738201]; FOXO1 (BioGRID) [PMID 36964488]; FUBP3 (BioGRID) [PMID 29395067]; FUS (BioGRID) [PMID 25192599]; FXR1 (IntAct/BioGRID) [PMID 21653829, 24981860, 29395067, 31114027, 32296183, 888800001017]; FXR2 (IntAct/BioGRID) [PMID 24981860, 29395067, 31114027, 32296183]; FZR1 (BioGRID) [PMID 33306668]; G3BP1 (IntAct/BioGRID) [PMID 26777405, 29395067, 31114027, 34799561]; G3BP2 (IntAct/BioGRID) [PMID 29395067, 31114027, 34799561]; GARRE1 (BioGRID) [PMID 29395067]; GIGYF1 (BioGRID) [PMID 29395067]; GLDC (BioGRID) [PMID 34244482]; GTPBP1 (BioGRID) [PMID 29395067]; HCFC1 (BioGRID) [PMID 35831314]; HDLBP (BioGRID) [PMID 36244648]; HELZ (BioGRID) [PMID 29395067]; HEXIM1 (BioGRID) [PMID 29845934]; HIF1AN (IntAct/BioGRID) [PMID 26972000].
UBAP2L interacts with HNRNPDL (BioGRID) [PMID 26344197]; HNRNPH1 (BioGRID) [PMID 26760575]; HNRNPL (BioGRID) [PMID 28611215]; HSPA1A (BioGRID) [PMID 32687490]; HSPA1B (BioGRID) [PMID 32687490]; HSPA7 (BioGRID) [PMID 32687490]; HTRA2 (IntAct/BioGRID) [PMID 31617661]; IGF2BP2 (BioGRID) [PMID 29395067]; ILK (IntAct/BioGRID) [PMID 25852190]; IMMP1L (IntAct/BioGRID) [PMID 31617661]; IMMP2L (IntAct/BioGRID) [PMID 31617661]; ISG15 (BioGRID) [PMID 16009940]; ITCH (BIND/BioGRID/HPRD) [PMID 16055720, 35831314]; ITGA4 (BioGRID) [PMID 22623428]; JMJD6 (IntAct/BioGRID) [PMID 24981860]; JUN (IntAct) [PMID 25609649]; KAT2A (BioGRID) [PMID 18838386]; KCNK3 (IntAct) [PMID 36012204]; KIF14 (BioGRID) [PMID 31586073]; KIF20A (BioGRID) [PMID 31586073]; LARP4 (BioGRID) [PMID 29395067]; LARP4B (BioGRID) [PMID 29395067]; LINC00624 (BioGRID) [PMID 32869873]; LRRC31 (BioGRID) [PMID 33005030]; LRRC59 (BioGRID) [PMID 32788342].
UBAP2L interacts with LRRK2 (IntAct) [PMID 31046837]; LSM12 (BioGRID) [PMID 29395067]; LSM14A (BioGRID) [PMID 29395067]; LSM14B (BioGRID) [PMID 29395067]; MAB21L2 (IntAct/BioGRID) [PMID 30833792]; MAGEL2 (BioGRID) [PMID 34265304]; MAP3K7 (BioGRID) [PMID 35831314]; MAPT (IntAct) [PMID 26269332, 35063084]; MARF1 (BioGRID) [PMID 29395067]; MCRIP1 (BioGRID) [PMID 29395067]; MCRIP2 (BioGRID) [PMID 29395067]; MED15 (BioGRID) [PMID 22939629]; MED4 (IntAct/BioGRID) [PMID 25281560]; MEX3A (BioGRID) [PMID 29395067]; MEX3B (BioGRID) [PMID 29395067]; MKRN2 (BioGRID) [PMID 29395067]; MLH1 (BioGRID) [PMID 17148452]; MOB3C (BioGRID) [PMID 37536630]; MTNR1A (IntAct/BioGRID) [PMID 26514267]; MTNR1B (IntAct/BioGRID) [PMID 26514267]; MTOR (BioGRID) [PMID 34171383]; MYC (BioGRID) [PMID 35013218]; MYCN (BioGRID) [PMID 35013218]; MYG1 (BioGRID) [PMID 35831314]; NAA40 (BioGRID) [PMID 33916271].
UBAP2L interacts with NBEAL2 (IntAct) [PMID 29187380]; NDN (BioGRID) [PMID 32529326]; NEDD4 (BIND/BioGRID/HPRD) [PMID 16055720]; NLK (IntAct/BioGRID) [PMID 23602568]; NR2C2 (BioGRID) [PMID 30463901]; NTRK1 (BioGRID) [PMID 25921289]; NUAK1 (IntAct/BioGRID) [PMID 32707033]; NUDT21 (BioGRID/HPRD) [PMID 16055720, 35831314]; NUFIP2 (BioGRID) [PMID 29395067]; NXF1 (BioGRID) [PMID 22658674]; OBSL1 (BioGRID) [PMID 24711643]; OPTN (BioGRID) [PMID 31723608]; OTUD4 (BioGRID) [PMID 29395067]; PABPC1 (BioGRID/HPRD) [PMID 16055720, 29395067, 31114027]; PABPC4 (BioGRID) [PMID 29395067]; PAN3 (BioGRID) [PMID 29395067]; PATL1 (BioGRID) [PMID 29395067]; PCBP1 (BioGRID) [PMID 35102251]; PEG10 (BioGRID) [PMID 29395067]; PHB1 (BioGRID) [PMID 27025967]; PHLPP1 (BioGRID) [PMID 33397691]; PIH1D1 (BioGRID) [PMID 28515276]; PIK3C2A (BioGRID) [PMID 29395067]; PLEKHA4 (BioGRID) [PMID 31091453]; PLXNA2 (IntAct/BioGRID/HPRD) [PMID 12421765].
UBAP2L interacts with PML (BioGRID) [PMID 34795231]; PMS1 (BioGRID) [PMID 17148452]; POLR2A (HPRD) [PMID 16055720]; PPT1 (BioGRID) [PMID 26217791]; PRKAB2 (IntAct/BioGRID) [PMID 32707033]; PRKN (BioGRID) [PMID 35256949, 35987950]; PRMT1 (BioGRID) [PMID 26381755, 29395067, 31114027, 34728620]; PRRC2A (BIND/IntAct/BioGRID/HPRD) [PMID 14667819, 29395067]; PRRC2B (BioGRID) [PMID 29395067]; PRRC2C (BioGRID) [PMID 29395067]; PUM1 (BioGRID) [PMID 29395067]; PUM2 (BioGRID) [PMID 29395067]; R3HDM1 (BioGRID) [PMID 29395067]; R3HDM2 (BioGRID) [PMID 29395067]; RAF1 (BioGRID) [PMID 36244648]; RBM39 (BioGRID) [PMID 28302793]; RBM47 (BioGRID) [PMID 29395067]; RBMS1 (BioGRID) [PMID 29395067]; RBMS2 (BioGRID) [PMID 29395067]; RC3H1 (BioGRID) [PMID 26170170, 29395067]; RC3H2 (BioGRID) [PMID 29395067, 30209976]; RIGI (BioGRID) [PMID 32513696]; RNF113A (BioGRID) [PMID 35819319]; RNF214 (BioGRID) [PMID 29395067]; RPL4 (BioGRID) [PMID 31114027].
UBAP2L interacts with RPS20 (BioGRID) [PMID 34079125]; RPS6 (BioGRID) [PMID 31114027]; RPTOR (BioGRID) [PMID 34171383]; RTCB (BioGRID) [PMID 29395067]; RTRAF (BioGRID) [PMID 29395067]; RYBP (IntAct/BioGRID) [PMID 34316702, 35831314]; SCML2 (BioGRID) [PMID 35831314]; SECISBP2 (BioGRID) [PMID 29395067]; SERBP1 (BioGRID) [PMID 34079125]; SF1 (HPRD) [PMID 16055720]; SF3B1 (BioGRID) [PMID 22939629]; SIRT6 (BioGRID) [PMID 34244565]; SIRT7 (BioGRID) [PMID 22586326]; SKA3 (BioGRID) [PMID 33106477]; SKP1 (BioGRID) [PMID 35831314]; SMAP2 (BioGRID) [PMID 29395067]; SMARCE1 (HPRD) [PMID 16055720]; SMG5 (BioGRID) [PMID 29395067]; SMG7 (BioGRID) [PMID 29395067]; SNCA (BioGRID) [PMID 36634849]; SPART (HPRD) [PMID 16055720]; SPOP (BioGRID) [PMID 32905556]; SQSTM1 (BioGRID) [PMID 33545068]; STAU1 (BioGRID) [PMID 36232890]; SUMO2 (BioGRID) [PMID 32786267].
UBAP2L interacts with TDRD3 (BioGRID) [PMID 29395067]; TEC (IntAct/BioGRID) [PMID 32707033]; TIPARP (BioGRID) [PMID 35439318]; TNRC6A (BioGRID) [PMID 29395067]; TNRC6B (BioGRID) [PMID 29395067]; TNRC6C (BioGRID) [PMID 29395067]; TOP3B (BioGRID) [PMID 29395067, 34709727]; TPT1 (BioGRID) [PMID 28846114]; TRIM25 (BioGRID) [PMID 29117863]; TRIM31 (BioGRID) [PMID 34650049]; TRIM33 (BioGRID) [PMID 36261009]; TRIM56 (BioGRID) [PMID 29395067]; TRIM67 (BioGRID) [PMID 36215168]; TUT4 (BioGRID) [PMID 29395067]; UBAP2 (BioGRID/HPRD) [PMID 16055720, 22939629, 29395067]; UBE2E3 (IntAct) [PMID 19549727]; UBE2H (BioGRID) [PMID 22939629]; UBR5 (BioGRID) [PMID 27647897]; UNK (BioGRID) [PMID 29395067]; UPF1 (BioGRID) [PMID 29395067]; USP10 (BioGRID) [PMID 29395067]; VAMP2 (BioGRID) [PMID 22939629]; VAPA (BioGRID) [PMID 22939629]; VCAM1 (IntAct/BioGRID) [PMID 19738201, 22623428]; VCL (BIND) [PMID 15163412].
UBAP2L interacts with VIRMA (BioGRID) [PMID 29507755]; WDR5 (BioGRID) [PMID 33022573, 35831314]; WWP2 (BioGRID) [PMID 31048545]; XPO1 (BioGRID) [PMID 26673895]; XRCC1 (BioGRID) [PMID 22939629]; YAP1 (BioGRID) [PMID 30472188]; YBX1 (BioGRID) [PMID 22939629]; YEATS2 (BioGRID) [PMID 18838386]; YTHDF1 (BioGRID) [PMID 29395067]; YTHDF2 (BioGRID) [PMID 29395067]; YTHDF3 (BioGRID) [PMID 29395067]; ZBTB10 (BioGRID) [PMID 30629181]; ZC3H7A (BioGRID) [PMID 29395067, 30995489]; ZC3HAV1 (BioGRID) [PMID 29395067]; ZCCHC14 (BioGRID) [PMID 29395067]; ZCCHC2 (BioGRID) [PMID 29395067]; ZFP36 (BioGRID) [PMID 29395067]; ZNF598 (BioGRID) [PMID 29395067]; ZP3 (IntAct/BioGRID) [PMID 19945174]; ZRANB1 (BioGRID) [PMID 35944360].
UBAP2L is in a complex with CPSF6 (CORUM) [PMID 16055720]; DR1 (CORUM) [PMID 18838386]; EWSR1 (CORUM) [PMID 16055720]; ITCH (CORUM) [PMID 16055720]; KAT14 (CORUM) [PMID 18838386]; KAT2A (CORUM) [PMID 18838386]; MAP3K7 (CORUM) [PMID 18838386]; MBIP (CORUM) [PMID 18838386]; NUDT21 (CORUM) [PMID 16055720]; POLE3 (CORUM) [PMID 18838386]; POLE4 (CORUM) [PMID 18838386]; POLR2A (CORUM) [PMID 16055720]; SGF29 (CORUM) [PMID 18838386]; TADA2A (CORUM) [PMID 18838386]; TADA3 (CORUM) [PMID 18838386]; WDR5 (CORUM) [PMID 18838386]; YEATS2 (CORUM) [PMID 18838386]; ZZZ3 (CORUM) [PMID 18838386].